Cockayne syndrome
Homo sapiens, Enrichr library Rare Diseases GeneRIF ARCHS4 Predictions

Set type: genes associated with a disease
Resource: https://www.ncbi.nlm.nih.gov/gene/about-generif

Genes (200):
ABCC1 ACIN1 AHCY ALYREF ANAPC1 ANKRD52 ARHGAP11A ATAD2 ATAD3A ATXN2L BLTP2 BUB1B CAD CALR CARM1 CCAR2 CCNA2 CCNF CCT3 CCT7 CDC25A CDCA5 CHAF1A CHD4 CHERP
CMTR1 CNOT1 CNOT3 CPSF7 DAZAP1 DCAF15 DDB1 DDX11 DDX21 DDX54 DHX37 DHX38 DHX9 E2F1 EEF2 EIF3A EIF3B EIF4G1 EIF4H EIF5A ESPL1 ETF1 FANCI FOXM1 FUS
G3BP1 GANAB GATAD2A GCN1 H2AX HASPIN HCFC1 HDGF HEATR1 HIRA HNRNPAB HNRNPF HNRNPL HNRNPM HNRNPU HNRNPUL1 HSPA9 HSPD1 HUWE1 ILF3 INCENP IPO4 IPO5 IPO7 IQGAP3
KDM5C KHSRP KIF2C KIFC1 KPNB1 LARP1 LIG1 LMNB1 LMNB2 LONP1 LRPPRC LRRC59 MCM2 MCM3 MCM4 MCM5 MCM7 MDC1 MKI67 MOGS MTA2 MYBBP1A MYBL2 NACC1 NCAPD2
NCAPD3 NCAPG2 NDOR1 NEMP1 NOC2L NONO NOP14 NOP9 NSD2 NSUN2 NUP153 NUP188 NUP205 NUP210 NUP98 PA2G4 PABPC4 PARP1 PDCD11 PES1 PFAS PHF19 PHRF1 PIP5K1A PKM
POLD1 POLE POM121 PPM1G PPP6R1 PPRC1 PRC1 PRKDC PRMT1 PRPF19 PRPF8 PRRC2A PSMD3 PTBP1 RAB35 RACGAP1 RANGAP1 RAVER1 RCC1 RCC2 RFWD3 RRM2 RRP1B SART1 SENP3
SEPTIN9 SERBP1 SETD1A SF3B3 SFPQ SHMT2 SLC1A5 SLC4A2 SLC7A1 SMARCD1 SMC1A SMC4 SMG5 SMPD4 SND1 SNRNP200 SPAG5 SPINDOC SRRT SRSF1 SSRP1 STIP1 SUPT6H SZRD1 TACC3
TAF15 TCF19 TCF3 TFDP1 THOP1 TICRR TKT TMPO TOPBP1 TPX2 TRAP1 TRIM28 TRRAP TSR1 U2AF2 UBR4 UBTF UPF1 VARS1 WDR5 XPO1 XPO5 XPOT YBX1 ZDHHC5
